Category: Transcription: chromatin modification: NURD
Species: Caenorhabditis elegans
Database: WormCat

Genes (3):
dcp-66, let-418, egl-27
